# short-chain fatty acid transport (GO:0015912)

Organism: Mus musculus
Source: miEAA, GO Annotations indirect mature

microRNAs (15):
- mmu-miR-466k
- mmu-miR-466e-5p
- mmu-miR-29a-3p
- mmu-miR-297c-5p
- mmu-miR-466a-5p
- mmu-miR-466i-5p
- mmu-miR-466p-5p
- mmu-miR-1198-5p
- mmu-miR-466d-5p
- mmu-miR-297b-5p
- mmu-miR-201-5p
- mmu-miR-297a-5p
- mmu-miR-1187
- mmu-miR-466l-5p
- mmu-miR-511-3p
